Organism: Homo sapiens
Source: miEAA, GO Annotations indirect mature

microRNAs (2):
hsa-miR-335-5p hsa-miR-34a-5p

microRNA set: host cell surface receptor binding (GO:0046789)
